Organism: Homo sapiens
Source: Gene Ontology annotations
Aspect: molecular function
Further genes annotated only to more specific terms: 672
Evidence codes: IEA electronic annotation

Genes annotated directly: enables, IEA (8):
APEX2, ERI2, METTL14, METTL4, NAT10, TOP3A, ZCCHC4, ZGRF1

GO term: catalytic activity, acting on a nucleic acid
Catalytic activity that acts to modify a nucleic acid.
Identifier: GO:0140640
Parent terms: is a catalytic activity
Child terms with annotated genes: helicase activity (131); nuclease activity (224); mRNA cytidine N-acetyltransferase activity (1); catalytic activity, acting on DNA (271); catalytic activity, acting on RNA (443); annealing activity (11); G-quadruplex unwinding activity (6)
